Transcription factor: AT5G02460 (part 4 of 6)
Species: Arabidopsis thaliana
Database: AGRIS AtRegNet

DAP-seq targets, PMID 27203113, continued:
AT4G08695, AT4G08750, AT4G08760, AT4G08765, AT4G08780, AT4G08790, AT4G08800, AT4G08820, AT4G08850, AT4G08860, AT4G08868, AT4G08869, AT4G08872, AT4G08875, AT4G08876, AT4G08910, AT4G08945, AT4G08949, AT4G08953, AT4G08960, AT4G08967, AT4G08990, AT4G09012, AT4G09040, AT4G09070,
AT4G09090, AT4G09130, AT4G09150, AT4G09160, AT4G09170, AT4G09190, AT4G09300, AT4G09313, AT4G09340, AT4G09360, AT4G09432, AT4G09440, AT4G09455, AT4G09462, AT4G09490, AT4G09500, AT4G09540, AT4G09580, AT4G09587, AT4G09640, AT4G09644, AT4G09647, AT4G09660, AT4G09670, AT4G09700,
AT4G09750, AT4G09760, AT4G09770, AT4G09850, AT4G09860, AT4G09875, AT4G09880, AT4G09890, AT4G09930, AT4G09940, AT4G09950, AT4G09965, AT4G09987, AT4G10030, AT4G10050, AT4G10060, AT4G10130, AT4G10140, AT4G10150, AT4G10160, AT4G10190, AT4G10200, AT4G10201, AT4G10220, AT4G10230,
AT4G10260, AT4G10265, AT4G10270, AT4G10290, AT4G10300, AT4G10320, AT4G10360, AT4G10370, AT4G10390, AT4G10414, AT4G10420, AT4G10440, AT4G10480, AT4G10490, AT4G10500, AT4G10507, AT4G10530, AT4G10603, AT4G10613, AT4G10630, AT4G10650, AT4G10655, AT4G10680, AT4G10695, AT4G10730,
AT4G10740, AT4G10750, AT4G10810, AT4G10845, AT4G10880, AT4G10890, AT4G10895, AT4G10925, AT4G10940, AT4G11020, AT4G11030, AT4G11040, AT4G11120, AT4G11160, AT4G11170, AT4G11175, AT4G11190, AT4G11200, AT4G11210, AT4G11211, AT4G11230, AT4G11290, AT4G11300, AT4G11310, AT4G11320,
AT4G11375, AT4G11385, AT4G11390, AT4G11400, AT4G11410, AT4G11430, AT4G11440, AT4G11450, AT4G11550, AT4G11560, AT4G11570, AT4G11590, AT4G11630, AT4G11655, AT4G11680, AT4G11750, AT4G11790, AT4G11800, AT4G11810, AT4G11860, AT4G11876, AT4G11910, AT4G11940, AT4G11950, AT4G11970,
AT4G11990, AT4G12005, AT4G12050, AT4G12060, AT4G12090, AT4G12100, AT4G12115, AT4G12130, AT4G12140, AT4G12150, AT4G12160, AT4G12170, AT4G12180, AT4G12190, AT4G12240, AT4G12260, AT4G12275, AT4G12290, AT4G12334, AT4G12360, AT4G12405, AT4G12410, AT4G12423, AT4G12426, AT4G12432,
AT4G12450, AT4G12490, AT4G12510, AT4G12520, AT4G12530, AT4G12580, AT4G12640, AT4G12650, AT4G12670, AT4G12690, AT4G12750, AT4G12790, AT4G12810, AT4G12820, AT4G12830, AT4G12840, AT4G12850, AT4G12870, AT4G12900, AT4G12915, AT4G12917, AT4G12950, AT4G12980, AT4G12990, AT4G13000,
AT4G13030, AT4G13040, AT4G13050, AT4G13100, AT4G13110, AT4G13120, AT4G13150, AT4G13160, AT4G13170, AT4G13180, AT4G13190, AT4G13200, AT4G13210, AT4G13245, AT4G13263, AT4G13264, AT4G13266, AT4G13330, AT4G13360, AT4G13400, AT4G13440, AT4G13442, AT4G13450, AT4G13455, AT4G13470,
AT4G13490, AT4G13500, AT4G13505, AT4G13530, AT4G13575, AT4G13580, AT4G13590, AT4G13600, AT4G13615, AT4G13620, AT4G13630, AT4G13650, AT4G13690, AT4G13710, AT4G13720, AT4G13730, AT4G13780, AT4G13790, AT4G13918, AT4G13960, AT4G13970, AT4G13990, AT4G13992, AT4G13996, AT4G14020,
AT4G14060, AT4G14096, AT4G14135, AT4G14160, AT4G14165, AT4G14200, AT4G14226, AT4G14240, AT4G14250, AT4G14251, AT4G14260, AT4G14272, AT4G14290, AT4G14301, AT4G14305, AT4G14320, AT4G14330, AT4G14345, AT4G14350, AT4G14358, AT4G14360, AT4G14368, AT4G14370, AT4G14380, AT4G14403,
AT4G14415, AT4G14420, AT4G14450, AT4G14460, AT4G14470, AT4G14480, AT4G14530, AT4G14548, AT4G14600, AT4G14610, AT4G14615, AT4G14620, AT4G14622, AT4G14650, AT4G14661, AT4G14695, AT4G14730, AT4G14740, AT4G14743, AT4G14746, AT4G14780, AT4G14815, AT4G14819, AT4G14820, AT4G14900,
AT4G14920, AT4G14930, AT4G14970, AT4G14980, AT4G14990, AT4G15000, AT4G15020, AT4G15050, AT4G15053, AT4G15061, AT4G15080, AT4G15120, AT4G15140, AT4G15150, AT4G15160, AT4G15165, AT4G15240, AT4G15242, AT4G15260, AT4G15390, AT4G15420, AT4G15430, AT4G15460, AT4G15470, AT4G15563,
AT4G15590, AT4G15610, AT4G15620, AT4G15630, AT4G15640, AT4G15650, AT4G15660, AT4G15670, AT4G15680, AT4G15690, AT4G15700, AT4G15715, AT4G15720, AT4G15730, AT4G15830, AT4G15930, AT4G15953, AT4G15970, AT4G15975, AT4G15990, AT4G16000, AT4G16008, AT4G16024, AT4G16040, AT4G16045,
AT4G16050, AT4G16090, AT4G16100, AT4G16105, AT4G16140, AT4G16141, AT4G16146, AT4G16150, AT4G16155, AT4G16162, AT4G16165, AT4G16180, AT4G16200, AT4G16230, AT4G16240, AT4G16330, AT4G16360, AT4G16380, AT4G16410, AT4G16442, AT4G16444, AT4G16447, AT4G16451, AT4G16460, AT4G16465,
AT4G16475, AT4G16490, AT4G16500, AT4G16540, AT4G16560, AT4G16563, AT4G16580, AT4G16610, AT4G16640, AT4G16650, AT4G16660, AT4G16670, AT4G16680, AT4G16720, AT4G16745, AT4G16748, AT4G16750, AT4G16765, AT4G16770, AT4G16790, AT4G16807, AT4G16810, AT4G16830, AT4G16850, AT4G16870,
AT4G16930, AT4G16935, AT4G17080, AT4G17098, AT4G17100, AT4G17140, AT4G17150, AT4G17180, AT4G17240, AT4G17250, AT4G17270, AT4G17310, AT4G17350, AT4G17360, AT4G17370, AT4G17390, AT4G17410, AT4G17420, AT4G17440, AT4G17486, AT4G17505, AT4G17565, AT4G17587, AT4G17590, AT4G17620,
AT4G17660, AT4G17670, AT4G17690, AT4G17700, AT4G17718, AT4G17720, AT4G17765, AT4G17780, AT4G17800, AT4G17810, AT4G17850, AT4G17900, AT4G17908, AT4G17910, AT4G17915, AT4G17940, AT4G17960, AT4G17990, AT4G17998, AT4G18030, AT4G18070, AT4G18100, AT4G18150, AT4G18180, AT4G18220,
AT4G18250, AT4G18260, AT4G18280, AT4G18282, AT4G18335, AT4G18340, AT4G18375, AT4G18380, AT4G18400, AT4G18422, AT4G18425, AT4G18460, AT4G18500, AT4G18530, AT4G18570, AT4G18580, AT4G18596, AT4G18630, AT4G18660, AT4G18690, AT4G18692, AT4G18720, AT4G18810, AT4G18815, AT4G18820,
AT4G18823, AT4G18840, AT4G18850, AT4G18870, AT4G18900, AT4G18905, AT4G18920, AT4G18930, AT4G18940, AT4G18950, AT4G18975, AT4G19045, AT4G19050, AT4G19060, AT4G19095, AT4G19110, AT4G19112, AT4G19150, AT4G19160, AT4G19180, AT4G19191, AT4G19200, AT4G19220, AT4G19239, AT4G19250,
AT4G19360, AT4G19370, AT4G19380, AT4G19400, AT4G19410, AT4G19420, AT4G19430, AT4G19440, AT4G19450, AT4G19452, AT4G19460, AT4G19500, AT4G19510, AT4G19520, AT4G19530, AT4G19570, AT4G19580, AT4G19590, AT4G19610, AT4G19620, AT4G19633, AT4G19650, AT4G19670, AT4G19720, AT4G19730,
AT4G19740, AT4G19750, AT4G19760, AT4G19780, AT4G19800, AT4G19829, AT4G19860, AT4G19930, AT4G19940, AT4G19950, AT4G19970, AT4G19980, AT4G20000, AT4G20006, AT4G20040, AT4G20095, AT4G20160, AT4G20180, AT4G20190, AT4G20200, AT4G20220, AT4G20230, AT4G20290, AT4G20310, AT4G20320,
AT4G20340, AT4G20430, AT4G20450, AT4G20460, AT4G20730, AT4G20760, AT4G20770, AT4G20790, AT4G20800, AT4G20830, AT4G20840, AT4G20880, AT4G20930, AT4G20970, AT4G20980, AT4G21020, AT4G21140, AT4G21213, AT4G21215, AT4G21216, AT4G21240, AT4G21260, AT4G21310, AT4G21360, AT4G21363,
AT4G21366, AT4G21420, AT4G21437, AT4G21450, AT4G21500, AT4G21570, AT4G21580, AT4G21605, AT4G21630, AT4G21660, AT4G21700, AT4G21705, AT4G21740, AT4G21745, AT4G21780, AT4G21870, AT4G21880, AT4G21890, AT4G21895, AT4G21902, AT4G21903, AT4G21910, AT4G21920, AT4G21950, AT4G21970,
AT4G22020, AT4G22060, AT4G22120, AT4G22160, AT4G22165, AT4G22170, AT4G22190, AT4G22212, AT4G22214, AT4G22233, AT4G22250, AT4G22280, AT4G22290, AT4G22310, AT4G22360, AT4G22430, AT4G22440, AT4G22485, AT4G22490, AT4G22505, AT4G22513, AT4G22520, AT4G22545, AT4G22580, AT4G22592,
AT4G22620, AT4G22720, AT4G22730, AT4G22740, AT4G22758, AT4G22760, AT4G22770, AT4G22785, AT4G22790, AT4G22800, AT4G22810, AT4G22860, AT4G22870, AT4G22900, AT4G22940, AT4G22960, AT4G22980, AT4G22990, AT4G23000, AT4G23040, AT4G23080, AT4G23110, AT4G23120, AT4G23340, AT4G23350,
AT4G23360, AT4G23364, AT4G23370, AT4G23380, AT4G23390, AT4G23432, AT4G23440, AT4G23470, AT4G23500, AT4G23520, AT4G23530, AT4G23540, AT4G23580, AT4G23590, AT4G23610, AT4G23670, AT4G23680, AT4G23720, AT4G23730, AT4G23740, AT4G23770, AT4G23780, AT4G23840, AT4G23860, AT4G23870,
AT4G23882, AT4G23895, AT4G23930, AT4G23970, AT4G24015, AT4G24025, AT4G24030, AT4G24050, AT4G24060, AT4G24090, AT4G24110, AT4G24140, AT4G24170, AT4G24175, AT4G24200, AT4G24231, AT4G24265, AT4G24290, AT4G24310, AT4G24320, AT4G24350, AT4G24420, AT4G24430, AT4G24480, AT4G24550,
AT4G24565, AT4G24590, AT4G24610, AT4G24700, AT4G24710, AT4G24750, AT4G24760, AT4G24780, AT4G24790, AT4G24805, AT4G24810, AT4G24820, AT4G24860, AT4G24910, AT4G24970, AT4G24973, AT4G24974, AT4G24977, AT4G25040, AT4G25070, AT4G25150, AT4G25160, AT4G25170, AT4G25210, AT4G25225,
AT4G25280, AT4G25310, AT4G25315, AT4G25330, AT4G25400, AT4G25410, AT4G25433, AT4G25435, AT4G25580, AT4G25610, AT4G25620, AT4G25690, AT4G25790, AT4G25835, AT4G25870, AT4G25885, AT4G25920, AT4G25980, AT4G26020, AT4G26030, AT4G26040, AT4G26060, AT4G26095, AT4G26120, AT4G26130,
AT4G26210, AT4G26220, AT4G26230, AT4G26280, AT4G26290, AT4G26385, AT4G26400, AT4G26470, AT4G26483, AT4G26488, AT4G26490, AT4G26540, AT4G26550, AT4G26580, AT4G26620, AT4G26630, AT4G26660, AT4G26675, AT4G26680, AT4G26701, AT4G26710, AT4G26790, AT4G26810, AT4G26830, AT4G26880,
AT4G26910, AT4G26940, AT4G26950, AT4G26980, AT4G26990, AT4G27020, AT4G27090, AT4G27220, AT4G27240, AT4G27250, AT4G27300, AT4G27340, AT4G27350, AT4G27360, AT4G27415, AT4G27435, AT4G27450, AT4G27510, AT4G27560, AT4G27570, AT4G27590, AT4G27595, AT4G27620, AT4G27654, AT4G27657,
AT4G27660, AT4G27740, AT4G27745, AT4G27810, AT4G27840, AT4G27850, AT4G27870, AT4G27890, AT4G27900, AT4G27980, AT4G28005, AT4G28080, AT4G28100, AT4G28140, AT4G28150, AT4G28200, AT4G28260, AT4G28290, AT4G28300, AT4G28330, AT4G28340, AT4G28370, AT4G28380, AT4G28397, AT4G28400,
AT4G28410, AT4G28430, AT4G28564, AT4G28650, AT4G28670, AT4G28690, AT4G28703, AT4G28775, AT4G28800, AT4G28811, AT4G28815, AT4G28820, AT4G28830, AT4G28840, AT4G28930, AT4G28940, AT4G29000, AT4G29020, AT4G29030, AT4G29035, AT4G29050, AT4G29070, AT4G29090, AT4G29100, AT4G29103,
AT4G29110, AT4G29200, AT4G29240, AT4G29360, AT4G29370, AT4G29390, AT4G29450, AT4G29480, AT4G29520, AT4G29548, AT4G29550, AT4G29560, AT4G29580, AT4G29600, AT4G29610, AT4G29620, AT4G29630, AT4G29640, AT4G29650, AT4G29654, AT4G29680, AT4G29690, AT4G29710, AT4G29735, AT4G29750,
AT4G29770, AT4G29780, AT4G29790, AT4G29920, AT4G29930, AT4G29950, AT4G29960, AT4G29970, AT4G29980, AT4G30020, AT4G30040, AT4G30100, AT4G30130, AT4G30150, AT4G30170, AT4G30180, AT4G30250, AT4G30260, AT4G30310, AT4G30330, AT4G30350, AT4G30400, AT4G30410, AT4G30470, AT4G30500,
AT4G30600, AT4G30630, AT4G30670, AT4G30690, AT4G30760, AT4G30770, AT4G30780, AT4G30790, AT4G30825, AT4G30830, AT4G30940, AT4G30970, AT4G30990, AT4G30993, AT4G31000, AT4G31010, AT4G31020, AT4G31030, AT4G31050, AT4G31060, AT4G31100, AT4G31110, AT4G31115, AT4G31140, AT4G31210,
AT4G31230, AT4G31240, AT4G31260, AT4G31280, AT4G31290, AT4G31320, AT4G31330, AT4G31351, AT4G31360, AT4G31408, AT4G31410, AT4G31440, AT4G31441, AT4G31450, AT4G31460, AT4G31615, AT4G31620, AT4G31640, AT4G31660, AT4G31695, AT4G31740, AT4G31760, AT4G31790, AT4G31810, AT4G31880,
AT4G31895, AT4G31930, AT4G31960, AT4G31985, AT4G32000, AT4G32020, AT4G32030, AT4G32050, AT4G32100, AT4G32105, AT4G32110, AT4G32120, AT4G32140, AT4G32160, AT4G32175, AT4G32190, AT4G32270, AT4G32272, AT4G32285, AT4G32290, AT4G32295, AT4G32330, AT4G32340, AT4G32350, AT4G32360,
AT4G32370, AT4G32378, AT4G32390, AT4G32420, AT4G32440, AT4G32470, AT4G32475, AT4G32480, AT4G32510, AT4G32530, AT4G32600, AT4G32620, AT4G32670, AT4G32700, AT4G32760, AT4G32780, AT4G32785, AT4G32790, AT4G32800, AT4G32820, AT4G32860, AT4G32870, AT4G32920, AT4G32930, AT4G32950,
AT4G32960, AT4G32970, AT4G32990, AT4G33040, AT4G33060, AT4G33070, AT4G33080, AT4G33110, AT4G33130, AT4G33145, AT4G33150, AT4G33160, AT4G33170, AT4G33230, AT4G33280, AT4G33290, AT4G33310, AT4G33380, AT4G33390, AT4G33420, AT4G33440, AT4G33480, AT4G33540, AT4G33550, AT4G33560,
AT4G33565, AT4G33590, AT4G33620, AT4G33690, AT4G33700, AT4G33740, AT4G33760, AT4G33770, AT4G33780, AT4G33800, AT4G33810, AT4G33820, AT4G33830, AT4G33840, AT4G33850, AT4G33860, AT4G33865, AT4G33870, AT4G33890, AT4G33900, AT4G33905, AT4G33930, AT4G33960, AT4G33980, AT4G33985,
AT4G34065, AT4G34090, AT4G34140, AT4G34170, AT4G34180, AT4G34220, AT4G34270, AT4G34320, AT4G34380, AT4G34400, AT4G34420, AT4G34480, AT4G34500, AT4G34540, AT4G34555, AT4G34560, AT4G34588, AT4G34600, AT4G34630, AT4G34750, AT4G34760, AT4G34770, AT4G34790, AT4G34800, AT4G34810,
AT4G34840, AT4G34881, AT4G34930, AT4G34950, AT4G34960, AT4G34975, AT4G35070, AT4G35080, AT4G35110, AT4G35120, AT4G35130, AT4G35160, AT4G35210, AT4G35240, AT4G35270, AT4G35295, AT4G35335, AT4G35360, AT4G35370, AT4G35380, AT4G35510, AT4G35530, AT4G35610, AT4G35655, AT4G35660,
AT4G35720, AT4G35725, AT4G35730, AT4G35733, AT4G35750, AT4G35810, AT4G35820, AT4G35840, AT4G35850, AT4G35905, AT4G35940, AT4G35985, AT4G35987, AT4G36000, AT4G36010, AT4G36032, AT4G36052, AT4G36080, AT4G36105, AT4G36150, AT4G36170, AT4G36230, AT4G36270, AT4G36370, AT4G36430,
AT4G36440, AT4G36460, AT4G36470, AT4G36500, AT4G36510, AT4G36520, AT4G36530, AT4G36550, AT4G36560, AT4G36580, AT4G36590, AT4G36600, AT4G36635, AT4G36640, AT4G36750, AT4G36790, AT4G36840, AT4G36850, AT4G36860, AT4G36925, AT4G36945, AT4G36970, AT4G36988, AT4G37022, AT4G37030,
AT4G37080, AT4G37095, AT4G37100, AT4G37110, AT4G37180, AT4G37190, AT4G37220, AT4G37235, AT4G37240, AT4G37250, AT4G37280, AT4G37290, AT4G37295, AT4G37380, AT4G37440, AT4G37520, AT4G37530, AT4G37550, AT4G37553, AT4G37570, AT4G37608, AT4G37660, AT4G37690, AT4G37700, AT4G37810,
AT4G37820, AT4G37830, AT4G37850, AT4G37860, AT4G37880, AT4G37900, AT4G37950, AT4G38030, AT4G38050, AT4G38052, AT4G38070, AT4G38200, AT4G38215, AT4G38260, AT4G38340, AT4G38350, AT4G38370, AT4G38480, AT4G38520, AT4G38560, AT4G38660, AT4G38670, AT4G38730, AT4G38760, AT4G38780,
AT4G38790, AT4G38810, AT4G38825, AT4G38900, AT4G38950, AT4G38980, AT4G39020, AT4G39040, AT4G39060, AT4G39150, AT4G39160, AT4G39170, AT4G39190, AT4G39195, AT4G39230, AT4G39240, AT4G39270, AT4G39280, AT4G39300, AT4G39345, AT4G39360, AT4G39380, AT4G39404, AT4G39420, AT4G39550,
AT4G39580, AT4G39600, AT4G39630, AT4G39670, AT4G39672, AT4G39675, AT4G39690, AT4G39700, AT4G39750, AT4G39753, AT4G39760, AT4G39780, AT4G39790, AT4G39795, AT4G39810, AT4G39830, AT4G39840, AT4G39860, AT4G39870, AT4G39880, AT4G39900, AT4G39952, AT4G39970, AT4G39985, AT4G40011,
AT4G40042, AT4G40045, AT4G40050, AT4G40080, AT5G01010, AT5G01030, AT5G01050, AT5G01070, AT5G01080, AT5G01090, AT5G01120, AT5G01140, AT5G01170, AT5G01175, AT5G01200, AT5G01210, AT5G01225, AT5G01230, AT5G01250, AT5G01260, AT5G01280, AT5G01290, AT5G01300, AT5G01320, AT5G01335,
AT5G01350, AT5G01365, AT5G01380, AT5G01390, AT5G01430, AT5G01445, AT5G01470, AT5G01480, AT5G01660, AT5G01700, AT5G01710, AT5G01712, AT5G01715, AT5G01720, AT5G01732, AT5G01740, AT5G01849, AT5G01850, AT5G01860, AT5G01870, AT5G01880, AT5G01881, AT5G01890, AT5G01910, AT5G01950,
AT5G01970, AT5G01990, AT5G02050, AT5G02220, AT5G02330, AT5G02340, AT5G02385, AT5G02430, AT5G02435, AT5G02440, AT5G02460, AT5G02480, AT5G02540, AT5G02550, AT5G02570, AT5G02580, AT5G02590, AT5G02640, AT5G02650, AT5G02680, AT5G02730, AT5G02740, AT5G02760, AT5G02890, AT5G02910,
AT5G02920, AT5G02930, AT5G02950, AT5G02960, AT5G03020, AT5G03090, AT5G03100, AT5G03110, AT5G03130, AT5G03140, AT5G03180, AT5G03230, AT5G03250, AT5G03310, AT5G03320, AT5G03330, AT5G03345, AT5G03370, AT5G03380, AT5G03390, AT5G03400, AT5G03430, AT5G03440, AT5G03460, AT5G03490,
AT5G03495, AT5G03550, AT5G03560, AT5G03580, AT5G03590, AT5G03600, AT5G03610, AT5G03620, AT5G03640, AT5G03660, AT5G03668, AT5G03700, AT5G03705, AT5G03750, AT5G03775, AT5G03795, AT5G03830, AT5G03837, AT5G03850, AT5G03870, AT5G03880, AT5G03890, AT5G03900, AT5G03905, AT5G03990,
AT5G03995, AT5G04000, AT5G04045, AT5G04070, AT5G04080, AT5G04090, AT5G04120, AT5G04210, AT5G04235, AT5G04250, AT5G04267, AT5G04270, AT5G04310, AT5G04320, AT5G04350, AT5G04460, AT5G04480, AT5G04500, AT5G04550, AT5G04650, AT5G04670, AT5G04680, AT5G04690, AT5G04710, AT5G04730,
AT5G04750, AT5G04760, AT5G04780, AT5G04810, AT5G04840, AT5G04860, AT5G04880, AT5G04885, AT5G04910, AT5G04980, AT5G05010, AT5G05020, AT5G05030, AT5G05050, AT5G05090, AT5G05100, AT5G05113, AT5G05140, AT5G05190, AT5G05220, AT5G05240, AT5G05310, AT5G05350, AT5G05365, AT5G05420,
AT5G05530, AT5G05570, AT5G05650, AT5G05657, AT5G05720, AT5G05790, AT5G05795, AT5G05820, AT5G05830, AT5G05840, AT5G05880, AT5G05890, AT5G05960, AT5G05965, AT5G05990, AT5G06010, AT5G06020, AT5G06043, AT5G06060, AT5G06110, AT5G06125, AT5G06130, AT5G06180, AT5G06260, AT5G06278,
AT5G06330, AT5G06360, AT5G06370, AT5G06380, AT5G06400, AT5G06440, AT5G06470, AT5G06480, AT5G06490, AT5G06540, AT5G06560, AT5G06570, AT5G06610, AT5G06630, AT5G06670, AT5G06685, AT5G06700, AT5G06730, AT5G06750, AT5G06790, AT5G06805, AT5G06810, AT5G06830, AT5G06930, AT5G06970,
AT5G07020, AT5G07040, AT5G07152, AT5G07170, AT5G07215, AT5G07260, AT5G07310, AT5G07322, AT5G07330, AT5G07340, AT5G07360, AT5G07380, AT5G07400, AT5G07410, AT5G07430, AT5G07475, AT5G07490, AT5G07580, AT5G07620, AT5G07640, AT5G07650, AT5G07685, AT5G07710, AT5G07740, AT5G07770,
AT5G07790, AT5G07800, AT5G07810, AT5G07820, AT5G07890, AT5G07940, AT5G07970, AT5G07980, AT5G08010, AT5G08075, AT5G08090, AT5G08139, AT5G08220, AT5G08230, AT5G08240, AT5G08350, AT5G08360, AT5G08390, AT5G08391, AT5G08400, AT5G08430, AT5G08440, AT5G08450, AT5G08460, AT5G08480,
AT5G08500, AT5G08505, AT5G08520, AT5G08540, AT5G08630, AT5G08650, AT5G08660, AT5G08670, AT5G08750, AT5G08770, AT5G09210, AT5G09270, AT5G09300, AT5G09310, AT5G09340, AT5G09345, AT5G09370, AT5G09430, AT5G09445, AT5G09450, AT5G09460, AT5G09461, AT5G09462, AT5G09463, AT5G09540,
AT5G09580, AT5G09620, AT5G09720, AT5G09755, AT5G09770, AT5G09780, AT5G09800, AT5G09820, AT5G09840, AT5G09850, AT5G09876, AT5G09880, AT5G09960, AT5G10020, AT5G10040, AT5G10110, AT5G10130, AT5G10160, AT5G10200, AT5G10210, AT5G10235, AT5G10278, AT5G10290, AT5G10310, AT5G10350,
AT5G10410, AT5G10455, AT5G10504, AT5G10560, AT5G10570, AT5G10580, AT5G10620, AT5G10625, AT5G10630, AT5G10650, AT5G10710, AT5G10730, AT5G10750, AT5G10780, AT5G10800, AT5G10820, AT5G10890, AT5G10920, AT5G10946, AT5G10950, AT5G10970, AT5G10980, AT5G10990, AT5G11020, AT5G11027,
AT5G11070, AT5G11080, AT5G11090, AT5G11130, AT5G11140, AT5G11220, AT5G11240, AT5G11242, AT5G11340, AT5G11350, AT5G11360, AT5G11370, AT5G11410, AT5G11460, AT5G11470, AT5G11475, AT5G11500, AT5G11560, AT5G11570, AT5G11580, AT5G11600, AT5G11660, AT5G11750, AT5G11760, AT5G11770,
AT5G11780, AT5G11820, AT5G11840, AT5G11850, AT5G11870, AT5G11900, AT5G11910, AT5G11930, AT5G11960, AT5G11970, AT5G11990, AT5G12010, AT5G12043, AT5G12050, AT5G12060, AT5G12070, AT5G12085, AT5G12150, AT5G12190, AT5G12220, AT5G12310, AT5G12340, AT5G12360, AT5G12410, AT5G12420,
AT5G12450, AT5G12460, AT5G12470, AT5G12890, AT5G12900, AT5G12910, AT5G12920, AT5G12930, AT5G12950, AT5G12970, AT5G13030, AT5G13090, AT5G13100, AT5G13140, AT5G13181, AT5G13210, AT5G13225, AT5G13240, AT5G13250, AT5G13260, AT5G13370, AT5G13410, AT5G13560, AT5G13590, AT5G13620,
AT5G13655, AT5G13760, AT5G13770, AT5G13810, AT5G13880, AT5G13940, AT5G14011, AT5G14020, AT5G14035, AT5G14090, AT5G14120, AT5G14140, AT5G14160, AT5G14210, AT5G14230, AT5G14350, AT5G14360, AT5G14370, AT5G14390, AT5G14410, AT5G14450, AT5G14480, AT5G14495, AT5G14500, AT5G14520,
AT5G14530, AT5G14580, AT5G14610, AT5G14690, AT5G14700, AT5G14710, AT5G14720, AT5G14770, AT5G14790, AT5G14860, AT5G14880, AT5G14890, AT5G14900, AT5G14920, AT5G14940, AT5G14970, AT5G14995, AT5G15010, AT5G15030, AT5G15040, AT5G15050, AT5G15070, AT5G15080, AT5G15110, AT5G15120,
AT5G15140, AT5G15190, AT5G15200, AT5G15240, AT5G15254, AT5G15260, AT5G15265, AT5G15270, AT5G15300, AT5G15320, AT5G15340, AT5G15360, AT5G15390, AT5G15400, AT5G15480, AT5G15520, AT5G15560, AT5G15640, AT5G15660, AT5G15670, AT5G15680, AT5G15725, AT5G15740, AT5G15750, AT5G15790,
AT5G15802, AT5G15815, AT5G15845, AT5G15940, AT5G15950, AT5G15990, AT5G16010, AT5G16030, AT5G16090, AT5G16110, AT5G16120, AT5G16160, AT5G16200, AT5G16220, AT5G16230, AT5G16240, AT5G16250, AT5G16280, AT5G16286, AT5G16360, AT5G16420, AT5G16450, AT5G16470, AT5G16500, AT5G16520,
AT5G16550, AT5G16567, AT5G16590, AT5G16610, AT5G16650, AT5G16680, AT5G16700, AT5G16720, AT5G16740, AT5G16800, AT5G16880, AT5G17000, AT5G17070, AT5G17073, AT5G17080, AT5G17190, AT5G17233, AT5G17270, AT5G17340, AT5G17390, AT5G17410, AT5G17440, AT5G17460, AT5G17470, AT5G17560,
AT5G17570, AT5G17590, AT5G17600, AT5G17650, AT5G17660, AT5G17700, AT5G17720, AT5G17725, AT5G17730, AT5G17750, AT5G17760, AT5G17795, AT5G17820, AT5G17830, AT5G17840, AT5G17847, AT5G17850, AT5G17900, AT5G17960, AT5G17980, AT5G18005, AT5G18030, AT5G18065, AT5G18090, AT5G18130,
AT5G18150, AT5G18160, AT5G18180, AT5G18190, AT5G18220, AT5G18230, AT5G18250, AT5G18260, AT5G18310, AT5G18320, AT5G18400, AT5G18407, AT5G18420, AT5G18460, AT5G18475, AT5G18500, AT5G18540, AT5G18550, AT5G18590, AT5G18600, AT5G18610, AT5G18650, AT5G18710, AT5G18720, AT5G18730,
AT5G18740, AT5G18748, AT5G18750, AT5G18755, AT5G18770, AT5G18780, AT5G18840, AT5G18920, AT5G18940, AT5G18950, AT5G18980, AT5G18990, AT5G19050, AT5G19060, AT5G19090, AT5G19095, AT5G19100, AT5G19120, AT5G19130, AT5G19165, AT5G19172, AT5G19175, AT5G19250, AT5G19257, AT5G19300,
AT5G19340, AT5G19420, AT5G19430, AT5G19440, AT5G19473, AT5G19480, AT5G19485, AT5G19500, AT5G19510, AT5G19540, AT5G19590, AT5G19700, AT5G19720, AT5G19729, AT5G19740, AT5G19750, AT5G19810, AT5G19830, AT5G19875, AT5G19880, AT5G19900, AT5G19920, AT5G19960, AT5G20000, AT5G20030,
AT5G20045, AT5G20060, AT5G20080, AT5G20090, AT5G20100, AT5G20110, AT5G20120, AT5G20165, AT5G20170, AT5G20220, AT5G20225, AT5G20260, AT5G20310, AT5G20370, AT5G20390, AT5G20440, AT5G20460, AT5G20500, AT5G20580, AT5G20600, AT5G20610, AT5G20670, AT5G20700, AT5G20736, AT5G20760,
AT5G20780, AT5G20800, AT5G20810, AT5G20840, AT5G20858, AT5G20860, AT5G20885, AT5G20940, AT5G20950, AT5G21030, AT5G21090, AT5G21100, AT5G21105, AT5G21110, AT5G21125, AT5G21222, AT5G21280, AT5G21378, AT5G21535, AT5G21910, AT5G21940, AT5G21950, AT5G21960, AT5G21970, AT5G22070,
AT5G22080, AT5G22090, AT5G22100, AT5G22120, AT5G22140, AT5G22150, AT5G22160, AT5G22190, AT5G22200, AT5G22210, AT5G22310, AT5G22315, AT5G22340, AT5G22390, AT5G22400, AT5G22430, AT5G22440, AT5G22460, AT5G22470, AT5G22490, AT5G22530, AT5G22545, AT5G22550, AT5G22555, AT5G22560,
AT5G22580, AT5G22590, AT5G22600, AT5G22608, AT5G22620, AT5G22690, AT5G22720, AT5G22730, AT5G22760, AT5G22780, AT5G22788, AT5G22791, AT5G22810, AT5G22850, AT5G22860, AT5G22870, AT5G22920, AT5G22930, AT5G22970, AT5G22990, AT5G23027, AT5G23100, AT5G23110, AT5G23130, AT5G23155,
AT5G23160, AT5G23170, AT5G23180, AT5G23212, AT5G23235, AT5G23240, AT5G23250, AT5G23280, AT5G23340, AT5G23350, AT5G23360, AT5G23370, AT5G23380, AT5G23390, AT5G23400, AT5G23405, AT5G23430, AT5G23460, AT5G23480, AT5G23510, AT5G23520, AT5G23575, AT5G23590, AT5G23665, AT5G23700,
AT5G23760, AT5G23820, AT5G23830, AT5G23840, AT5G23850, AT5G23890, AT5G23900, AT5G23908, AT5G23910, AT5G23920, AT5G23955, AT5G23970, AT5G23989, AT5G24000, AT5G24050, AT5G24060, AT5G24070, AT5G24130, AT5G24155, AT5G24165, AT5G24180, AT5G24190, AT5G24200, AT5G24210, AT5G24220,
AT5G24230, AT5G24250, AT5G24260, AT5G24313, AT5G24316, AT5G24318, AT5G24320, AT5G24340, AT5G24350, AT5G24355, AT5G24390, AT5G24430, AT5G24460, AT5G24557, AT5G24570, AT5G24580, AT5G24600, AT5G24610, AT5G24620, AT5G24680, AT5G24735, AT5G24740, AT5G24750, AT5G24760, AT5G24820,
AT5G24830, AT5G24840, AT5G24870, AT5G24879, AT5G24880, AT5G24890, AT5G24940, AT5G24970, AT5G24990, AT5G25020, AT5G25040, AT5G25050, AT5G25102, AT5G25170, AT5G25210, AT5G25240, AT5G25265, AT5G25270, AT5G25280, AT5G25290, AT5G25305, AT5G25310, AT5G25340, AT5G25360, AT5G25410,
AT5G25415, AT5G25420, AT5G25440, AT5G25470, AT5G25475, AT5G25490, AT5G25500, AT5G25510, AT5G25585, AT5G25590, AT5G25600, AT5G25615, AT5G25625, AT5G25754, AT5G25757, AT5G25770, AT5G25800, AT5G25820, AT5G25840, AT5G25850, AT5G25955, AT5G25960, AT5G25970, AT5G26080, AT5G26090,
AT5G26100, AT5G26150, AT5G26160, AT5G26190, AT5G26220, AT5G26233, AT5G26250, AT5G26260, AT5G26262, AT5G26280, AT5G26286, AT5G26300, AT5G26320, AT5G26330, AT5G26345, AT5G26610, AT5G26617, AT5G26620, AT5G26622, AT5G26630, AT5G26670, AT5G26673, AT5G26680, AT5G26692, AT5G26710,
AT5G26717, AT5G26730, AT5G26731, AT5G26740, AT5G26749, AT5G26770, AT5G26790, AT5G26800, AT5G26810, AT5G26830, AT5G26840, AT5G26848, AT5G26990, AT5G27010, AT5G27035, AT5G27140, AT5G27220, AT5G27230, AT5G27238, AT5G27345, AT5G27370, AT5G27480, AT5G27510, AT5G27530, AT5G27550,
AT5G27560, AT5G27603, AT5G27606, AT5G27690, AT5G27700, AT5G27705, AT5G27750, AT5G27800, AT5G27810, AT5G27830, AT5G27850, AT5G27860, AT5G27885, AT5G27900, AT5G27902, AT5G27920, AT5G27925, AT5G27930, AT5G27950, AT5G27965, AT5G27970, AT5G27980, AT5G28000, AT5G28040, AT5G28052,
AT5G28053, AT5G28060, AT5G28090, AT5G28140, AT5G28145, AT5G28160, AT5G28170, AT5G28176, AT5G28180, AT5G28190, AT5G28225, AT5G28230, AT5G28232, AT5G28237, AT5G28240, AT5G28250, AT5G28262, AT5G28280, AT5G28285, AT5G28288, AT5G28295, AT5G28300, AT5G28400, AT5G28420, AT5G28450,
AT5G28463, AT5G28465, AT5G28469, AT5G28470, AT5G28487, AT5G28491, AT5G28495, AT5G28497, AT5G28500, AT5G28515, AT5G28523, AT5G28524, AT5G28525, AT5G28526, AT5G28535, AT5G28545, AT5G28560, AT5G28570, AT5G28580, AT5G28600, AT5G28605, AT5G28630, AT5G28635, AT5G28642, AT5G28644,
AT5G28660, AT5G28662, AT5G28664, AT5G28672, AT5G28690, AT5G28698, AT5G28700, AT5G28712, AT5G28715, AT5G28720, AT5G28765, AT5G28773, AT5G28785, AT5G28823, AT5G28830, AT5G28850, AT5G28860, AT5G28865, AT5G28880, AT5G28885, AT5G28886, AT5G28888, AT5G28890, AT5G28894, AT5G28897,
AT5G28910, AT5G28916, AT5G28920, AT5G28927, AT5G28935, AT5G28950, AT5G28970, AT5G29015, AT5G29026, AT5G29029, AT5G29030, AT5G29031, AT5G29058, AT5G29550, AT5G29560, AT5G29613, AT5G29624, AT5G29635, AT5G29807, AT5G29890, AT5G30060, AT5G30428, AT5G30490, AT5G30495, AT5G30584,
AT5G30628, AT5G31302, AT5G31804, AT5G32037, AT5G32103, AT5G32410, AT5G32440, AT5G32450, AT5G32470, AT5G32569, AT5G32605, AT5G32616, AT5G32628, AT5G32654, AT5G32678, AT5G32690, AT5G32702, AT5G33000, AT5G33070, AT5G33075, AT5G33251, AT5G33253, AT5G33260, AT5G33270, AT5G33280,
AT5G33285, AT5G33300, AT5G33306, AT5G33330, AT5G33355, AT5G33365, AT5G33370, AT5G33393, AT5G33395, AT5G33402, AT5G33405, AT5G33410, AT5G33421, AT5G33428, AT5G33432, AT5G33715, AT5G33898, AT5G34560, AT5G34828, AT5G34832, AT5G34833, AT5G34835, AT5G34840, AT5G34847, AT5G34849,
AT5G34852, AT5G34854, AT5G34864, AT5G34866, AT5G34867, AT5G34869, AT5G34871, AT5G34880, AT5G34882, AT5G34920, AT5G34925, AT5G34930, AT5G34945, AT5G34960, AT5G35050, AT5G35073, AT5G35100, AT5G35110, AT5G35111, AT5G35118, AT5G35120, AT5G35130, AT5G35150, AT5G35160, AT5G35180,
AT5G35200, AT5G35240, AT5G35280, AT5G35290, AT5G35332, AT5G35339, AT5G35340, AT5G35341, AT5G35356, AT5G35380, AT5G35400, AT5G35413, AT5G35416, AT5G35420, AT5G35425, AT5G35430, AT5G35460, AT5G35470, AT5G35475, AT5G35495, AT5G35525, AT5G35526, AT5G35540, AT5G35555, AT5G35560,
AT5G35580, AT5G35601, AT5G35605, AT5G35606, AT5G35608, AT5G35610, AT5G35688, AT5G35690, AT5G35698, AT5G35710, AT5G35720, AT5G35732, AT5G35735, AT5G35736, AT5G35737, AT5G35753, AT5G35760, AT5G35780, AT5G35796, AT5G35798, AT5G35800, AT5G35810, AT5G35830, AT5G35860, AT5G35880
